Leukotriene receptors
Rattus norvegicus, Reactome, Enrichment Map gene sets

Identifier: R-RNO-391906.1
Note: members projected from human orthologs

Genes (5):
- Cysltr1 (cysteinyl leukotriene receptor 1)
- Cysltr2 (cysteinyl leukotriene receptor 2)
- Gpr17 (G protein-coupled receptor 17)
- Ltb4r (leukotriene B4 receptor)
- Ltb4r2 (leukotriene B4 receptor 2)
